Organism: Mus musculus
Source: MSigDB 2026.2.Mm, GO biological process

Members (5):
Lef1 Dct Aspm Fgfr2 Fgfr1

Gene set: GOBP_FOREBRAIN_NEUROBLAST_DIVISION
forebrain neuroblast division
Exact source: GO:0021873
